# mmu-miR-669a-5p

Organism: Mus musculus
Source: RegNetwork

Targets (233):
1700025G04Rik, 2510009E07Rik, 4930503L19Rik, 4933430I17Rik, Acvr1, Adamts5, Adh7, Aggf1, Aldh8a1, Aldob, Ankrd40, Ap3b1, Ap5s1, Arhgap26, Arid1b, Arid4a, Arl13a, Arsb, Ascl3, Atad2, BC052040, Bcor, Bean1, Bptf, Brinp3,
Cadm3, Capza3, Carmil1, Carnmt1, Cavin4, Cdk13, Cdk17, Chd1l, Chn1, Chst1, Chst4, Ciao2a, Cldn34b2, Clpx, Cnst, Cpne8, Cracd, Ctnnd2, Cyria, Dapl1, Ddx19b, Defb12, Defb20, Dgke, Dhx15,
Dip2c, Dld, Dll1, Dmd, Ebp, Eif4enif1, Elf2, Elfn1, Elovl7, Epha4, Eya1, Fam110b, Fam13c, Far2, Faxc, Fbxo44, Fmn1, Foxk1, Fras1, Frmd4a, Fstl1, G3bp2, Gcn1, Ggh, Ghrh,
Gm13629, Gna12, Gpc6, Gpr158, Gprasp1, Grhl2, Grik1, Grin3b, Gsg1l, Gtf2a2, H2ap, H3c8, Heph, Hivep2, Hmbox1, Hnrnpdl, Hnrnpul2, Hspa4l, Htr2c, Icosl, Ifi202b, Iigp1, Ikzf4, Il10rb, Il13,
Il7, Insig2, Ipo9, Kcna2, Kcnh5, Kcnip4, Kcnk10, Kctd1, Klhl1, Klhl14, Lair1, Lce1m, Leap2, Lgalsl, Lhx2, Lpl, Lpp, Lrp8, Lrrc49, Lrrc59, Lrrtm1, Ly6c1, Ly6c2, Lyset, Maml2,
Map3k6, Mblac2, Mea1, Memo1, Mettl23, Mindy2, Mllt3, Mras, Mrps23, Mrps25, Mxd1, Myo9a, Myot, Myrip, Ncbp1, Ndc1, Nherf2, Nkain3, Nlgn1, Nlrp5, Nmb, Npas2, Nppc, Npr2, Nr4a1,
Nrxn1, Ntng1, Opcml, Pafah1b1, Pam, Pax6, Pcgf5, Pcnp, Pde1a, Pde3a, Pla2g3, Pogk, Polr2c, Porcn, Ppargc1b, Prl7b1, Prmt8, Prss44, Psma5, Ptgr3, Pum2, Rangrf, Rc3h2, Rdh12, Rfx7,
Ripply1, Rnase9, Rnf130, Rnf170, Rpn2, Rprd2, Scaf11, Scamp3, Scml2, Sec11a, Sec14l1, Sec24a, Sec61a2, Sgk1, Sh3kbp1, Sigmar1, Slc1a2, Slc26a6, Sorcs3, Spink6, St7l, Stard8, Stau2, Steap2, Stim2,
Stxbp5, Surf2, Sv2a, Syncrip, Syt17, Tcf7l2, Tdrkh, Teddm2, Tfip11, Tmem216, Tmem270, Tmem44, Tmtc4, Tnc, Tnfaip2, Tnfrsf12a, Triap1, Trim34a, Tspan6, Ube2g1, Vdac2, Yipf2, Zbtb49, Zcchc14, Zfand3,
Zfp106, Zfp618, Zfp827, Zfp866, Zfx, Zfyve26, Zmym3, Zswim4
